Gene set: Amino Acid Conjugation R-HSA-156587
Species: Homo sapiens
Database: Enrichr library Reactome 2022
Set type: genes taking part in a curated pathway
Resource: https://reactome.org/download-data

Genes (9):
- ACSM1 (acyl-CoA synthetase medium chain family member 1)
- ACSM2A (acyl-CoA synthetase medium chain family member 2A)
- ACSM2B (acyl-CoA synthetase medium chain family member 2B)
- ACSM4 (acyl-CoA synthetase medium chain family member 4)
- ACSM5 (acyl-CoA synthetase medium chain family member 5)
- GLYAT (glycine-N-acyltransferase)
- GLYATL1 (glycine-N-acyltransferase like 1)
- GLYATL2 (glycine-N-acyltransferase like 2)
- GLYATL3 (glycine-N-acyltransferase like 3)
